Gene set: Defective CYP7B1 causes Spastic paraplegia 5A, autosomal recessive (SPG5A) and Congenital bile acid synthesis defect 3 (CBAS3)
Species: Homo sapiens
Database: Harmonizome dataset Reactome Pathways
Set type: pathway
Association: protein-pathway associations from curated pathways
Measurement: association by literature curation

Genes (78):
ACSS1 ACSS2 ADH1A ADH1B ADH1C ADH4 ADH6 ADH7 ALDH1A1 ALDH2 CYP11A1 CYP11B1 CYP11B2 CYP17A1 CYP19A1 CYP1A1 CYP1A2 CYP1B1 CYP21A2 CYP24A1 CYP26A1 CYP26B1 CYP26C1 CYP27A1 CYP27B1
CYP2A13 CYP2A6 CYP2A7 CYP2B6 CYP2C18 CYP2C19 CYP2C8 CYP2C9 CYP2D6 CYP2E1 CYP2F1 CYP2J2 CYP2R1 CYP2S1 CYP2U1 CYP2W1 CYP39A1 CYP3A4 CYP3A43 CYP3A5 CYP3A7 CYP46A1 CYP4A11 CYP4A22 CYP4B1
CYP4F11 CYP4F12 CYP4F2 CYP4F22 CYP4F3 CYP4F8 CYP51A1 CYP7A1 CYP7B1 CYP8B1 FDX1 FDX2 FDXR FMO1 FMO2 FMO3 MAOA MAOB NCOA1 NCOA2 NR1H4 PAOX POMC PTGIS PTGS1
RXRA SMOX TBXAS1
